Organism: Danio rerio
Source: Alliance of Genome Resources disease annotations
Evidence codes: IEA electronic annotation

Associated genes (1):
- dnajb2 (DnaJ heat shock protein family (Hsp40) member B2): implicated via orthology, IEA based on DNAJB2 (Hsa)

Disease: autosomal recessive distal hereditary motor neuronopathy 5
An autosomal recessive distal hereditary motor neuronopathy characterized by young adult onset of slowly progressive distal muscle weakness and atrophy resulting in gait impairment and loss of reflexes that has material basis in homozygous or compound heterozygous mutation in DNAJB2 on 2q35.
Identifier: DOID:0111214
Synonyms: autosomal recessive distal hereditary motor neuropathy 5; autosomal recessive distal spinal muscular atrophy 5; autosomal recessive distal spinal muscular atrophy type 5; distal spinal muscular atrophy type 5; DSMA5; HMNR5
Parent terms: is a autosomal recessive distal hereditary motor neuronopathy
